HP_PROMINENT_METOPIC_RIDGE
Homo sapiens, MSigDB 2026.2.Hs, Human Phenotype Ontology

Prominent metopic ridge. Vertical bony ridge positioned in the midline of the forehead. [https://orcid.org/0000-0002-0736-9199, PMID:19125436]

Exact source: HP:0005487

Members (79):
- ABCC8 (ATP binding cassette subfamily C member 8)
- ACTB (actin beta)
- ACTG1 (actin gamma 1)
- ADAMTSL1 (ADAMTS like 1)
- ADARB1 (adenosine deaminase RNA specific B1)
- ADSL (adenylosuccinate lyase)
- ALG9 (ALG9 alpha-1,2-mannosyltransferase)
- AMOTL1 (angiomotin like 1)
- ASXL1 (ASXL transcriptional regulator 1)
- ATIC (5-aminoimidazole-4-carboxamide ribonucleotide formyltransferase/IMP cyclohydrolase)
- BCL11A (BCL11 transcription factor A)
- CAMSAP1 (calmodulin regulated spectrin associated protein 1)
- CDC6 (cell division cycle 6)
- CDKN1C (cyclin dependent kinase inhibitor 1C)
- CLCN3 (Cl-/H+ antiporter 3)
- CRELD1 (CRELD disulfide isomerase 1)
- EBF3 (EBF transcription factor 3)
- ERCC1 (ERCC excision repair 1, endonuclease non-catalytic subunit)
- ERCC2 (ERCC excision repair 2, TFIIH core complex helicase subunit)
- ERCC5 (ERCC excision repair 5, endonuclease)
- ERCC6 (ERCC excision repair 6, chromatin remodeling factor)
- ERMARD (ER membrane associated RNA degradation)
- FBXL4 (F-box and leucine rich repeat protein 4)
- FOXG1 (forkhead box G1)
- GCK (glucokinase)
- GJA5 (gap junction protein alpha 5)
- GJA8 (gap junction protein alpha 8)
- GNPTAB (N-acetylglucosamine-1-phosphate transferase subunits alpha and beta)
- GTPBP2 (GTP binding protein 2)
- H3-3B (H3.3 histone B)
- HNRNPK (heterogeneous nuclear ribonucleoprotein K)
- HNRNPU (heterogeneous nuclear ribonucleoprotein U)
- IFT140 (intraflagellar transport 140)
- IGF2 (insulin like growth factor 2)
- IL11RA (interleukin 11 receptor subunit alpha)
- INPP4A (inositol polyphosphate-4-phosphatase type I A)
- INS (insulin)
- INTU (inturned planar cell polarity protein)
- KANSL1 (KAT8 regulatory NSL complex subunit 1)
- KCNJ11 (potassium inwardly rectifying channel subfamily J member 11)
- KCNQ1 (potassium voltage-gated channel subfamily Q member 1)
- KCNQ1OT1 (KCNQ1 opposite strand/antisense transcript 1)
- KDM4B (lysine demethylase 4B)
- KDM5B (lysine demethylase 5B)
- LGI1 (leucine rich glioma inactivated 1)
- LMX1B (LIM homeobox transcription factor 1 beta)
- MAF (MAF bZIP transcription factor)
- MAP1B (microtubule associated protein 1B)
- MAPK1 (mitogen-activated protein kinase 1)
- MEGF8 (multiple EGF like domains 8)
- MID1 (midline 1)
- NAA10 (N-alpha-acetyltransferase 10, NatA catalytic subunit)
- NARS2 (asparaginyl-tRNA synthetase 2, mitochondrial)
- NOTCH3 (notch receptor 3)
- NSRP1 (nuclear speckle splicing regulatory protein 1)
- NUP188 (nucleoporin 188)
- PDX1 (pancreatic and duodenal homeobox 1)
- PPP2R1A (protein phosphatase 2 scaffold subunit Aalpha)
- PTBP1 (polypyrimidine tract binding protein 1)
- PURA (purine rich element binding protein A)
- RAB23 (RAB23, member RAS oncogene family)
- RBSN (rabenosyn, RAB effector)
- REL (REL proto-oncogene, NF-kB subunit)
- RNU4-2 (RNA, U4 small nuclear 2)
- RNU4ATAC (RNA, U4atac small nuclear)
- RTTN (rotatin)
- SC5D (sterol-C5-desaturase)
- SLC4A10 (solute carrier family 4 member 10)
- SMARCD1 (SWI/SNF related BAF chromatin remodeling complex subunit D1)
- SMG9 (SMG9 nonsense mediated mRNA decay factor)
- SRCAP (Snf2 related CREBBP activator protein)
- STAT3 (signal transducer and activator of transcription 3)
- STXBP1 (syntaxin binding protein 1)
- TBCK (TBC1 domain containing kinase)
- TOGARAM1 (TOG array regulator of axonemal microtubules 1)
- TWIST1 (twist family bHLH transcription factor 1)
- XPO1 (exportin 1)
- ZNF292 (zinc finger protein 292)
- ZNF462 (zinc finger protein 462)
